# interleukin-27-mediated signaling pathway

Organism: Rattus norvegicus
Source: Gene Ontology annotations
Aspect: biological process
Evidence codes: IBA biological aspect of ancestor; IEA electronic annotation; ISO sequence orthology

The series of molecular signals initiated by interleukin-27 binding to a receptor on the surface of a target cell, and ending with the regulation of a downstream cellular process, e.g. transcription.

Genes annotated directly (4):
- Oas2 (2'-5' oligoadenylate synthetase 2): involved in, IBA; ISO
- Oas1a (2'-5' oligoadenylate synthetase 1A): involved in, IBA; ISO
- Oasl (2'-5'-oligoadenylate synthetase-like): involved in, IBA; IEA; ISO
- Il27ra (interleukin 27 receptor subunit alpha): involved in, IEA

Genes annotated directly: involved in, ISO (4):
Il6st, Mx1, Stat1, Stat4

Genes annotated directly: involved in, IBA (6):
Oas3, Oas1d, Oas1i, Oasl2, Oas1h, Oas1b

Identifier: GO:0070106
Synonyms: IL-27-mediated signaling pathway; IL27RA/IL6ST signaling pathway; interleukin-27-mediated signalling pathway
Parent terms: is a cytokine-mediated signaling pathway
